Organism: Homo sapiens
Source: DisGeNET, all sources
Class: Congenital Abnormality

Score 0.3 or more (2):
GATA2, MECOM

Score 0.1 to 0.3 (67):
RUNX1, TP53, TET2, SRSF2, SF3B1, ASXL1, JAK2, FANCB, SRP72, ELANE, KIT, MPL, RPS19, THPO, ATRX, CALR, GFI1, PTPN11, TERC, SBDS, DDX41, BRCA1, BRAF, BRCA2, BUB1,
BUB1B, DKC1, ERCC4, FANCA, FANCC, FANCD2, FANCE, FANCF, FANCG, LIG4, PIGA, RAD51, RAD51C, RAF1, RPS14, SMARCD2, SRP54, TERT, XRCC2, GFI1B, BUB3, TRIP13, RECQL4, CEP57, GINS1,
SH2B3, TCIRG1, HAX1, MAD2L2, NBEAL2, TINF2, UBE2T, FANCL, RFWD3, FANCI, FANCM, EFL1, PALB2, BRIP1, SLX4, DNAJC21, NAGS

Score below 0.1, mostly text-mined (112):
- CCR7 (C-C motif chemokine receptor 7)
- IRF1 (interferon regulatory factor 1)
- FLT3 (fms related receptor tyrosine kinase 3)
- KMT2A (lysine methyltransferase 2A)
- NPM1 (nucleophosmin 1)
- AADAC (arylacetamide deacetylase)
- CSF1R (colony stimulating factor 1 receptor)
- CSF3 (colony stimulating factor 3)
- ENPEP (glutamyl aminopeptidase)
- EPO (erythropoietin)
- ETV6 (ETS variant transcription factor 6)
- ABCB1 (ATP binding cassette subfamily B member 1)
- RPL22 (ribosomal protein L22)
- FBXW4 (F-box and WD repeat domain containing 4)
- CD34 (CD34 molecule)
- CDA (cytidine deaminase)
- CDKN2B (cyclin dependent kinase inhibitor 2B)
- CSF3R (colony stimulating factor 3 receptor)
- DNMT3A (DNA methyltransferase 3 alpha)
- EZH2 (enhancer of zeste 2 polycomb repressive complex 2 subunit)
- GSTT1 (glutathione S-transferase theta 1)
- IL3 (interleukin 3)
- NUP98 (nucleoporin 98 and 96 precursor)
- HMGA2 (high mobility group AT-hook 2)
- DLK1 (delta like non-canonical Notch ligand 1)
- HPGDS (hematopoietic prostaglandin D synthase)
- SAMD9 (sterile alpha motif domain containing 9)
- SLCO6A1 (solute carrier organic anion transporter family member 6A1)
- GSTK1 (glutathione S-transferase kappa 1)
- ABL1 (ABL proto-oncogene 1, non-receptor tyrosine kinase)
- ACTB (actin beta)
- APAF1 (apoptotic peptidase activating factor 1)
- BCR (BCR activator of RhoGEF and GTPase)
- BDNF (brain derived neurotrophic factor)
- RUNX1T1 (RUNX1 partner transcriptional co-repressor 1)
- CBL (Cbl proto-oncogene)
- CD14 (CD14 molecule)
- CD36 (CD36 molecule (CD36 blood group))
- CEBPA (CCAAT enhancer binding protein alpha)
- COX8A (cytochrome c oxidase subunit 8A)
- CRK (CRK proto-oncogene, adaptor protein)
- MAPK14 (mitogen-activated protein kinase 14)
- CSF2 (colony stimulating factor 2)
- DDX10 (DEAD-box helicase 10)
- DECR1 (2,4-dienoyl-CoA reductase 1)
- DNMT1 (DNA methyltransferase 1)
- E2F1 (E2F transcription factor 1)
- FECH (ferrochelatase)
- G6PD (glucose-6-phosphate dehydrogenase)
- GATA1 (GATA binding protein 1)
- HFE (homeostatic iron regulator)
- HLA-DPB1 (major histocompatibility complex, class II, DP beta 1)
- HLA-DRB1 (major histocompatibility complex, class II, DR beta 1)
- HLA-E (major histocompatibility complex, class I, E)
- HMGA1 (high mobility group AT-hook 1)
- HNRNPA1 (heterogeneous nuclear ribonucleoprotein A1)
- HOXA@ (homeobox A cluster)
- HRAS (HRas proto-oncogene, GTPase)
- IDH1 (isocitrate dehydrogenase (NADP(+)) 1)
- IGF1 (insulin like growth factor 1)
- IL5 (interleukin 5)
- IL6 (interleukin 6)
- IL18 (interleukin 18)
- JAK1 (Janus kinase 1)
- SMAD5 (SMAD family member 5)
- KITLG (KIT ligand)
- MLF1 (myeloid leukemia factor 1)
- MMP9 (matrix metallopeptidase 9)
- MSH2 (mutS homolog 2)
- NCAM1 (neural cell adhesion molecule 1)
- NGF (nerve growth factor)
- NRAS (NRAS proto-oncogene, GTPase)
- MAPK1 (mitogen-activated protein kinase 1)
- PTPRC (protein tyrosine phosphatase receptor type C)
- SRF (serum response factor)
- TFRC (transferrin receptor)
- TGFB1 (transforming growth factor beta 1)
- TGFBI (transforming growth factor beta induced)
- TNF (tumor necrosis factor)
- TRAF6 (TNF receptor associated factor 6)
- U2AF1 (U2 small nuclear RNA auxiliary factor 1)
- WAS (WASP actin nucleation promoting factor)
- WT1 (WT1 transcription factor)
- XIST (X inactive specific transcript)
- DEK (DEK proto-oncogene)
- AIMP2 (aminoacyl tRNA synthetase complex interacting multifunctional protein 2)
- NUP214 (nucleoporin 214)
- ZRSR2 (zinc finger CCCH-type, RNA binding motif and serine/arginine rich 2)
- IRS2 (insulin receptor substrate 2)
- RIPK1 (receptor interacting serine/threonine kinase 1)
- MCM3AP (minichromosome maintenance complex component 3 associated protein)
- GRAP2 (GRB2 related adaptor protein 2)
- AHSA1 (activator of HSP90 ATPase activity 1)
- ANKRD26 (ankyrin repeat domain 26)
- TBC1D9 (TBC1 domain family member 9)
- DICER1 (dicer 1, ribonuclease III)
- ZFPM2 (zinc finger protein, FOG family member 2)
- PART1 (prostate androgen-regulated transcript 1)
- RNF19A (ring finger protein 19A, RBR E3 ubiquitin protein ligase)
- SIN3A (SIN3 transcription regulator family member A)
- POLDIP2 (DNA polymerase delta interacting protein 2)
- FOXP1 (forkhead box P1)
- BBC3 (BCL2 binding component 3)
- DLL1 (delta like canonical Notch ligand 1)
- DROSHA (drosha ribonuclease III)
- POMP (proteasome maturation protein)
- CXXC5 (CXXC finger protein 5)
- USB1 (U6 snRNA biogenesis phosphodiesterase 1)
- PHF6 (PHD finger protein 6)
- NLRP3 (NLR family pyrin domain containing 3)
- MYSM1 (Myb like, SWIRM and MPN domains 1)
- UBL7-DT (UBL7 divergent transcript)

Disease: Myelodysplasia
UMLS: C0026985
